microRNA set: Yaf2
Species: Mus musculus
Database: miEAA, miRTarBase mature

microRNAs (2):
mmu-miR-15a-5p, mmu-miR-758-3p
